Gene set: card6
Organism: Homo sapiens
Source: Harmonizome dataset GeneRIF Biological Term Annotations
Set type: biological term
Association: gene-biological term associations from literature-supported statements describing functions of genes
Measurement: association by literature curation
caspase recruitment domain family, member 6. This gene encodes a protein that contains a caspase recruitment domain (CARD), an antiparallel six-helical bundle that mediates homotypic protein-protein interactions. The encoded protein is a microtubule-associated protein that has been shown to interact with receptor-interacting protein kinases and positively modulate signal transduction pathways converging on activation of the inducible transcription factor NF-kB. [provided by RefSeq, Jul 2008] (NCBI Entrez Gene Database, 84674)

Genes (4):
CARD6 NFKB1 NOD1 RIPK2
